GO term: regulation of actin filament polymerization
Species: Nakaseomyces glabratus CBS 138
Database: Gene Ontology annotations
Description: Any process that modulates the frequency, rate or extent of the assembly of actin filaments by the addition of actin monomers to a filament.
Identifier: GO:0030833
Synonyms: regulation of actin polymerization
Parent terms: is a regulation of actin polymerization or depolymerization; is a regulation of protein polymerization
Regulates: regulates actin filament polymerization
Child terms with annotated genes: negative regulation of actin filament polymerization (3)
Aspect: biological process
Evidence codes: IEA electronic annotation

Genes annotated directly (2):
- CAGL0G04895g: acts upstream of or within, IEA
- CAGL0M12595g: acts upstream of or within, IEA

Further genes annotated to more specific terms (3):
CAGL0D01474g CAGL0K01133g CAGL0K02783g
